Regulator: TAF1A (TATA-box binding protein associated factor, RNA polymerase I subunit A)
Organism: Homo sapiens
Source: RegNetwork

Targets (8):
- RUNX2 (RUNX family transcription factor 2)
- SET (SET nuclear proto-oncogene)
- TAF1B (TATA-box binding protein associated factor, RNA polymerase I subunit B)
- TBP (TATA-box binding protein)
- TP53 (tumor protein p53)
- POLR1G (RNA polymerase I subunit G)
- TAF1C (TATA-box binding protein associated factor, RNA polymerase I subunit C)
- TAF1A (TATA-box binding protein associated factor, RNA polymerase I subunit A)
